Organism: Homo sapiens
Source: Enrichr library Jensen TISSUES
Set type: genes or proteins expressed in a tissue or cell type
Resource: http://tissues.jensenlab.org/

Genes (18):
NBR1 HSA-MIR-3682-3P FTSJ1 MIR5693 OPA3 MAP2K5 MAP3K3 FTSJ3 MAP3K2 IPO5 NEK9 CBARP MORC3 MIR4513 BUB3 TUBB8 HSA-MIR-3145-3P ELSPBP1

Gene list: pb1
